GO term: ER to Golgi transport vesicle membrane
Species: Aspergillus nidulans FGSC A4
Database: Gene Ontology annotations
Description: The lipid bilayer surrounding a vesicle transporting substances from the endoplasmic reticulum to the Golgi.
Identifier: GO:0012507
Synonyms: COPII coated vesicle membrane; endoplasmic reticulum to Golgi transport vesicle membrane; endoplasmic reticulum-Golgi transport vesicle membrane; ER to Golgi constitutive secretory pathway transport vesicle membrane; ER-Golgi transport vesicle membrane
Parent terms: is a transport vesicle membrane; is a coated vesicle membrane; part of COPII-coated ER to Golgi transport vesicle
Child terms with annotated genes: COPII vesicle coat (6)
Aspect: cellular component
Evidence codes: IBA biological aspect of ancestor; IEA electronic annotation

Genes annotated directly (3):
- ANIA_01973 (v-SNARE protein VTI1): is active in, IBA
- sec16 (COPII coat assembly protein SEC16): is active in, IBA
- ANIA_00706 (protein usoA): is active in, IBA

Genes annotated directly: located in, IEA (7):
- ANIA_03080 (Sec23/Sec24 family protein)
- sec24
- vma21
- sec31 (protein sec31)
- sec13 (GTPase-activating protein SEC13)
- sar1 (Arf family GTPase sarA)
- sec23 (GTPase-activating protein SEC23)
